Organism: Homo sapiens
Source: Alliance of Genome Resources disease annotations
Evidence codes: IAGP association of genotype and phenotype; IEA electronic annotation

Associated genes (1):
- NEXN (nexilin F-actin binding protein): implicated, IAGP | implicated via orthology, IEA based on Nexn (Mmu)

Disease: hypertrophic cardiomyopathy 20
A familial hypertrophic cardiomyopathy that has material basis in heterozygous mutation in the NEXN gene on chromosome 1p31.1.
Identifier: DOID:0110326
Synonyms: cardiomyopathy familial hypertrophic 20; CMH20
Parent terms: is a familial hypertrophic cardiomyopathy
